Organism: Homo sapiens
Source: ChEA3 tissue library, colon
Content: genes co-expressed with the factor in samples of this tissue

Co-expressed genes (300):
TMC2, TEX9, UNC80, INTU, TIGD1, EFCAB6, ADAM32, KCNB1, TCTN1, FGF13, CFAP69, HTN1, FAM241A, ZNF562, CLN5, CYB5R5, CCDC144A, FRK, ZNF37BP, RP11-169L17.3, TOGARAM2, KIR3DX1, KLRD1, OLA1P3, FAM227A,
AL023806.1, ERVW-1, SPATA6L, KYNU, FAM228B, AP002962.1, SRD5A1, ZSCAN30, CYP46A1, AC008072.1, ZNF37A, ZDHHC15, RP11-749H20.3, CCDC122, PLEKHA5, SSTR2, CCDC30, TPH2, ZNF780A, GALR1, TRAPPC3L, CFAP251, RP11-386I23.1, XRCC2, HTRA4,
NXNL2, LDHAL6CP, LCLAT1, ZNF527, FBXO15, CSMD3, HNRNPA1P54, EYS, KIF6, RPAP2, PCDHA4, CCDC169, GPR137C, ZNF480, SLFN12L, PKD1L2, PUS7L, RP11-453N18.1, RP5-1000K24.2, PGBD2, ZNF493, AC000367.1, UNC13C, SCRG1, ZNF445,
CTD-2554C21.2, ZNF670-ZNF695, ASPA, STK33, SPTLC3, OPRM1, AKR1B15, DRC8, ZC3H11D, MCF2L2, ORC4, ZNF333, GTF2IP7, MIPOL1, SLC1A6, YWHAQP5, SLC7A14, CFAP221, WTIP, EFCAB3, WHAMMP2, PLEKHD1, PPP5D1P, GADL1, ZNF471,
RP11-484L7.2, CCDC125, TTC7B, SFXN2, APOL4, EPPIN, PLA2G2C, ASB3, DENND2C, CACNA1A, SCD5, GLIPR1L2, DYNAP, IQCF3, METTL8, RP11-99A14.1, TCAF2, RP11-646I6.3, KCNV1, PARP15, MTRFR, L2HGDH, SEC14L6, CASP14, TRMT9B,
CFL1P1, TMEM213, ADAMTS16, DDHD1, GLB1L3, TPRXL, ZKSCAN3, ACOXL, TTC34, RILPL1, SHC4, CTCFL, POTEC, LINC02898, KCNA7, AP003068.18, ZNF667, ZNF382, ZNF891, ASB18, CYP4F8, PLEKHA1, ZFP42, FAM47E, NFX1,
GYG2P1, ACBD7, RGSL1, PINLYP, GVQW1, ANKRD20A19P, CHRM5, PRDM5, NPFFR1, OR11A1, TEX35, CCDC144BP, SCART1, TECRL, HTN3, CCDC38, NEK5, RP11-124L9.2, AP4S1, KLF8, ADGRD2, AP006285.1, AP006285.2, ZNF542P, TMPRSS11B,
PGBD4, CSPG4P12, SZT2, OR7D2, WDPCP, CCL16, SULT1C5P, FTO, KCNMB3, ARHGAP28, FBXW12, RPS4XP5, TNFRSF9, C2orf81, ZNF774, MGAT4C, SLC19A4P, CACNB4, MAGI2, USP8, CYSLTR1, ZNF419, ZNF225, MTO1, NTRK3,
ZNF99, RDH16, KIAA2012, A2ML1, CRPPA, C8orf34, SCAND2P, C2orf92, NEGR1, DNAH11, TPTE2P2, XKR5, PLA2G4D, BSND, CFAP107, NANOG, WHAMMP3, MLANA, RP11-402K9.1, GRM6, C2CD3, CFAP74, TCF23, KAT7, CYP1A2,
CFAP92, CPAMD8, INO80C, RP11-203I2.2, SMAD2, ANKLE1, ODF2L, PRDM14, MORC4, RP11-307A17.2, CEP43, KCNG4, PDE11A, TYW5, GCSAML, SLITRK5, ZNF470, ST8SIA5, RP11-9J18.1, LPIN1, SLC4A5, DELEC1, ZNF626, RP11-74M13.4, ZNF675,
PATE4, ANKRD20A3P, RP11-455G16.1, ZNF26, FOXL2NB, CEP89, RAD51D, NPAP1, CTD-2206N4.4, HELB, SAG, HRH4, TMEM212, RP11-354K4.1, EFCAB12, BEND6, SLC22A25, RHD, RP11-762H8.2, YAF2, ATP5F1AP10, ZNF280D, ZBTB8B, SLC4A8, ZFP14,
ZFP82, CFLAR, RP11-809N15.3, DNAJB7, PCDHGA8, SLC35E3, RP11-58E21.1, CA6, HYDIN, FAM186A, AC063976.7, L3MBTL4, TMEM116, NME7, AVL9, AC008132.13, TP63, GRM1, SHISA9, DMC1, ABCA9, C12orf60, ARHGAP22, SUCLG2P4, SLC16A7

Transcription factor: POU5F2 (POU domain class 5, transcription factor 2)
